methylmalonic aciduria and homocystinuria type cblF
Mus musculus, Alliance of Genome Resources disease annotations

A methylmalonic acidemia that is characterized by the accumulation of cobalamin in lysosomes which is then unable to synthesize the cofactors adenosylcobalamin (AdoCbl) and methylcobalamin (MeCbl) and that has material basis in homozygous or compound heterozygous mutation in the LMBRD1 gene on chromosome 6q13.

Identifier: DOID:0050717
Synonyms: cblF; cobalamin F deficiency; cobalamin F disease; defect in lysosomal release of cobalamin; MAHCF; Methylmalonic Acidemia and Homocystinuria, CblF Type
Parent terms: is a Methylmalonic Aciduria and Homocystinuria
Evidence codes: IEA electronic annotation

Associated genes (1):
- Lmbrd1 (LMBR1 domain containing 1): implicated via orthology, IEA based on LMBRD1 (Hsa)
